GOBP_DEFENSE_RESPONSE
Mus musculus, MSigDB 2026.2.Mm, GO biological process

defense response

Exact source: GO:0006952

Members (1912):
1700017B05Rik, 9930111J21Rik1, A2m, A2ml1, Aars2, Abcc1, Abcc9, Abcd1, Abcd2, Abcg2, Abhd12, Abhd17a, Abhd8, Abi3, Abi3bp, Abr, Ace2, Acer3, Ackr1, Acod1, Acp5, Actg1, Actr2, Actr3, Acvr1,
Ada, Adam15, Adam17, Adam8, Adamdec1, Adamts12, Adamts13, Adamts4, Adamts5, Adar, Adcy1, Adcy7, Adcy8, Adcyap1, Adgrb1, Adipoq, Adm, Adora1, Adora2a, Adora2b, Adora3, Afap1l2, Agbl4, Agbl5, Ager,
Agr2, Agt, Agtr1a, Agtr1b, Agtr2, Ahcy, Ahr, Ahsg, AI182371, Aicda, Aif1, Aim2, Ak7, Akap1, Akirin2, Akna, Akt1, Alox15, Alox5, Alox5ap, Alpk1, Als2, Ang, Ang2, Ang4,
Ang5, Ang6, Ankfn1, Ankhd1, Ankrd17, Ankrd42, Ano6, Anxa1, Anxa3, Aoah, Aoc3, Ap1g1, Ap3b1, Apcs, Apip, Apoa1, Apoa4, Apobec1, Apobec3, Apod, Apoe, Apol10a, Apol11a, Apol9b, App,
Appl1, Appl2, Aqp1, Aqp4, Arel1, Arf6, Arg1, Arg2, Arih2, Arl8b, Armc5, Armh3, Armh4, Arnt, Arrb2, Asb3, Ash1l, Asic1, Asic4, Ass1, Atad3a, Atat1, Atf3, Atg12, Atg14,
Atg16l1, Atg5, Atg7, Atg9a, Atm, Atp1a2, Aurkb, Axl, AY761185, B2m, B4galt1, Banf1, Bap1, Batf, Batf2, Bcl10, Bcl2, Bcl2l1, Bcl3, Bcl6, Bcl6b, Bcr, Bdkrb1, Bdkrb2, Bdnf,
Becn1, Bid, Bloc1s6, Blvra, Bmp2, Bmp6, Bmpr1b, Bnip3, Bnip3l, Bpgm, Bpi, Bpifa1, Bpifa5, Bpifb1, Brcc3, Brcc3dc, Brd4, Brinp1, Bspry, Bst1, Bst2, Btk, C1qa, C1qbp, C1qtnf12,
C1qtnf3, C1qtnf4, C1s1, C1s2, C2, C2cd4a, C2cd4b, C3, C4a, C4b, C5ar1, C6, C7, C8a, C8b, C8g, C9, Cacna1e, Cactin, Cadm1, Calca, Calcoco2, Calhm2, Calhm6, Calm1,
Calm2, Calm3, Camk2a, Camk2n1, Camp, Capg, Card9, Casp1, Casp12, Casp3, Casp4, Casp6, Casp7, Casp8, Casr, Cav1, Ccdc134, Ccdc39, Ccdc88b, Ccdc92, Cck, Cckbr, Ccl1, Ccl11, Ccl12,
Ccl17, Ccl19, Ccl2, Ccl20, Ccl21a, Ccl21b, Ccl22, Ccl24, Ccl25, Ccl26, Ccl27a, Ccl28, Ccl3, Ccl4, Ccl5, Ccl6, Ccl7, Ccl8, Ccl9, Ccn3, Ccn4, Ccr1, Ccr1l1, Ccr2, Ccr3,
Ccr4, Ccr5, Ccr6, Ccr7, Ccrl2, Cd14, Cd160, Cd2, Cd200, Cd200l1, Cd200r1, Cd200r2, Cd200r3, Cd200r4, Cd207, Cd209d, Cd226, Cd244a, Cd24a, Cd274, Cd276, Cd28, Cd2ap, Cd300a, Cd300c,
Cd300c2, Cd300e, Cd300ld3, Cd300lf, Cd33, Cd36, Cd37, Cd4, Cd40, Cd40lg, Cd44, Cd47, Cd6, Cd68, Cd69, Cd74, Cd81, Cd83, Cd86, Cd8a, Cd96, Cdc37, Cdc42, Cdc42ep2, Cdc42ep4,
Cdh5, Ceacam1, Cebpa, Cebpb, Cebpg, Cela1, Celf1, Cep63, Cfb, Cfd, Cfh, Cfhr4, Cfi, Cfp, Cgas, Ch25h, Chga, Chi3l1, Chia1, Chid1, Chil3, Chil4, Chil5, Chil6, Chmp3,
Chrna7, Chuk, Ciita, Cited1, Clcf1, Cldn1, Cldn17, Cldn2, Clec10a, Clec12a, Clec12b, Clec16a, Clec1a, Clec2d, Clec2h, Clec4a2, Clec4d, Clec4e, Clec4n, Clec5a, Clec7a, Clnk, Clock, Clpb, Clu,
Cma1, Cmtm4, Cmtm7, Cnot7, Cnr1, Cntf, Cntnap2, Col6a1, Colec10, Colec11, Colec12, Comt, Coro1a, Cotl1, Cp, Cpt1a, Cptp, Cr2, Crh, Crhbp, Crk, Crlf2, Crp, Crtam, Csf1r,
Csnk1a1, Csprs, Csrp3, Cst11, Cst3, Cst7, Cst9, Ctla2a, Ctnnbip1, Ctsc, Ctsg, Ctss, Cuedc2, Cul1, Cul3, Cul4a, Cul5, Cx3cl1, Cx3cr1, Cxadr, Cxcl1, Cxcl10, Cxcl12, Cxcl13, Cxcl14,
Cxcl15, Cxcl16, Cxcl17, Cxcl2, Cxcl3, Cxcl5, Cxcl9, Cxcr2, Cxcr3, Cxcr6, Cyba, Cybb, Cybc1, Cyld, Cyp19a1, Cyp26b1, Cyp27b1, Cysltr1, Cytl1, Dab2ip, Dagla, Daglb, Dao, Dapk1, Dapk3,
Daxx, Dbi, Dcst1, Ddb1, Ddit4, Ddt, Ddx39a, Ddx3x, Ddx41, Ddx56, Ddx60, Deaf1, Defa17, Defa2, Defa20, Defa21, Defa22, Defa23, Defa24, Defa25, Defa26, Defa27, Defa28, Defa29, Defa3,
Defa30, Defa31, Defa34, Defa35, Defa38, Defa39, Defa40, Defa41, Defa5, Defb1, Defb10, Defb11, Defb12, Defb13, Defb14, Defb15, Defb18, Defb19, Defb2, Defb20, Defb21, Defb22, Defb23, Defb25, Defb26,
Defb28, Defb29, Defb3, Defb30, Defb33, Defb34, Defb35, Defb36, Defb37, Defb38, Defb39, Defb4, Defb40, Defb41, Defb42, Defb43, Defb45, Defb48, Defb5, Defb6, Defb7, Defb8, Defb9, Dhx15, Dhx16,
Dhx33, Dhx35, Dhx58, Dhx9, Dicer1, Dlec1, Dmbt1, Dmd, Dmkn, Dnaja3, Dnase1, Dnase1l3, Dpep1, Dpp4, Dpp8, Dpp9, Drd1, Drd2, Drd4, Drosha, Dsg1a, Dsg1b, Dsg1c, Dsg2, Dtx3l,
Dtx4, Duox1, Duox2, Duoxa1, Duoxa2, Dus2, Dusp10, Ear1, Ear10, Ear14, Ear2, Ear6, Ecm1, Ecsit, Edn1, Ednrb, Egfr, Eif2ak1, Eif2ak2, Eif2ak4, Eif4e, Eif4e2, Eif4g1, Elane, Elf3,
Elf4, Elmod2, Elp6, Emilin1, Emilin2, Enpp1, Enpp3, Ep300, Epg5, Epha2, Ephb2, Ephb6, Ephx2, Epo, Eppin, Eprs1, Epsti1, Epx, Erbin, Ercc6, Ereg, Esr1, Esr2, Ets1, Evl,
Evpl, Exosc4, Exosc5, Ext1, Extl3, Ezh2, F12, F2, F2r, F2rl1, F3, F830016B08Rik, Fabp1, Fabp4, Fadd, Fads2, Fam114a1, Fam118b, Fam120a, Fam210b, Fam3a, Fam3c, Fam3d, Fam76b, Fanca,
Fancd2, Fasl, Fau, Fbn1, Fbxl2, Fbxl20, Fbxo9, Fbxw10, Fcer1a, Fcer1g, Fcer2a, Fcgr1, Fcgr2b, Fcgr3, Fcgr4, Fchsd1, Fcna, Fcnb, Fem1a, Fem1al, Ffar2, Ffar3, Ffar4, Fga, Fgb,
Fgl2, Fgr, Filip1l, Fkrp, Flnb, Fndc4, Fosl1, Fosl2, Foxf1, Foxp1, Foxp3, Fpr2, Fpr3, Frk, Fut7, Fxr1, G3bp1, Gabra5, Galp, Gapdh, Gapdhrt, Gapdhrt2, Garin5a, Gata3, Gata6,
Gba1, Gbp10, Gbp2, Gbp2b, Gbp3, Gbp4, Gbp5, Gbp6, Gbp7, Gbp8, Gbp9, Gch1, Gdi1, Gfer, Gfi1, Ggt1, Ggt5, Ghrl, Ghsr, Gigyf2, Gimap3, Gimap5, Gimap6, Git1, Gja1,
Gkn2, Gm12185, Gm12610, Gm13271, Gm13275, Gm13276, Gm13283, Gm17416, Gm45837, Gm4841, Gm5431, Gm5849, Gm6377, Gna14, Gnas, Gnat2, Gng7, Gpam, Gpatch3, Gper1, Gpr108, Gpr141, Gpr146, Gpr15lg, Gpr17,
Gpr31b, Gpr39, Gpr4, Gps2, Gpsm3, Gpx1, Gpx2, Gramd4, Grb2, Grik2, Grin2b, Grm7, Grn, Grp, Grpr, Gsdma, Gsdma2, Gsdma3, Gsdmc, Gsdmc2, Gsdmc3, Gsdmc4, Gsdmd, Gsdme, Gsn,
Gstcd, Gstp1, Gusb, Gzma, Gzmb, Gzmc, Gzmk, H2-K1, H2-M3, H2-Q7, H2bc1, H2bc12, H2bc14, H2bc18, H2bc21, H2bc22, H2bc26, H2bc27, H2bc3, H2bc9, H60b, H60c, Hamp, Hamp2, Havcr2,
Hc, Hcfc2, Hck, Hcst, Hdac4, Hdac5, Hdac6, Hdac7, Hdac9, Herc6, Hexim1, Hgf, Hif1a, Hmga1, Hmgb1, Hmgb2, Hmgn2, Hmox1, Hnrnpa0, Hps1, Hpse, Hpx, Hras, Hrg, Hrh4,
Hsf1, Hsp90aa1, Hsp90b1, Hspa12a, Hspa1a, Hspa1b, Hspa4, Hspa8, Hspd1, Htr1a, Htr2a, Htr2c, Htra1, Huwe1, Hyal1, Hyal2, Hyal3, Icam1, Ido1, Ier3, Ifi203, Ifi204, Ifi205, Ifi206, Ifi207,
Ifi208, Ifi209, Ifi211, Ifi213, Ifi214, Ifi35, Ifi44l, Ifi47, Ifih1, Ifit1, Ifit1bl1, Ifit2, Ifit3, Ifit3b, Ifitm1, Ifitm2, Ifitm3, Ifitm6, Ifitm7, Ifna1, Ifna11, Ifna12, Ifna13, Ifna14, Ifna15,
Ifna16, Ifna2, Ifna4, Ifna5, Ifna6, Ifna7, Ifna9, Ifnab, Ifnar1, Ifnar2, Ifnb1, Ifne, Ifng, Ifngr1, Ifngr2, Ifnk, Ifnl2, Ifnl3, Ifnlr1, Igf1, Igf2, Igha, Ighe, Ighg1, Ighg2b,
Ighg2c, Ighg3, Ighm, Igtp, Iigp1, Ikbip, Ikbkb, Ikbke, Ikbkg, Il10, Il10ra, Il12a, Il12b, Il12rb1, Il13, Il15, Il16, Il17a, Il17b, Il17c, Il17d, Il17f, Il17ra, Il17rb, Il17rc,
Il17re, Il18, Il18rap, Il1a, Il1b, Il1f10, Il1r1, Il1r2, Il1rl1, Il1rl2, Il1rn, Il2, Il20rb, Il21, Il22, Il22b, Il22ra1, Il22ra2, Il23a, Il23r, Il25, Il27, Il27ra, Il2ra, Il31ra,
Il33, Il36a, Il36b, Il36g, Il36rn, Il4, Il4ra, Il5ra, Il6, Il7r, Ilrun, Inava, Inhca, Inpp5d, Ins1, Ins2, Ipo5, Ipo7, Irak1, Irak2, Irak3, Irak4, Irf1, Irf2, Irf3,
Irf4, Irf5, Irf7, Irf8, Irf9, Irgm1, Irgm2, Isg15, Isg20, Isl1, Itch, Itgam, Itgav, Itgax, Itgb1, Itgb2, Itgb6, Itih5, Itln1, Ivl, Jagn1, Jak1, Jak2, Jam3, Jchain,
Jmjd8, Jun, Kars1, Kat2a, Kat5, Kcnj8, Kcnk13, Kcnk6, Kcnn4, Kctd16, Kctd9, Kdm4d, Kdm6b, Kif16b, Kif5b, Kit, Klf4, Klk1b1, Klk5, Klk7, Klrb1, Klrb1a, Klrb1b, Klrb1c, Klrb1f,
Klrc1, Klrc2, Klrc3, Klrd1, Klre1, Klri1, Klri2, Klrk1, Kng1, Kng2, Kpna6, Kprp, Krt1, Krt16, Krt6a, Kynu, Lacc1, Lag3, Lalba, Lamp1, Lamp2, Laptm5, Large1, Lat, Lats1,
Lats2, Lbp, Lcn10, Lcn2, Ldlr, Leap2, Lep, Letmd1, Lgals1, Lgals2, Lgals3, Lgals4, Lgals8, Lgals9, Lgr4, Lias, Lilra5, Lilrb4a, Lipa, Loxl3, Lpcat3, Lpl, Lpo, Lrch4, Lrfn5,
Lrp1, Lrp8, Lrrc14, Lrrc15, Lrrc19, Lrrc25, Lrrd1, Lrrfip2, Lrrk2, Lrsam1, Lsm14a, Lsp1, Lta, Ltf, Ly6e, Ly86, Ly96, Lyar, Lyg1, Lyg2, Lyn, Lypd1, Lypd8, Lyplal1, Lyst,
Lyz1, Lyz2, Lyz3, Lyzl6, Macir, Malt1, Map2k3, Map2k6, Map3k14, Map3k20, Map3k7, Map3k8, Mapk1, Mapk11, Mapk13, Mapk14, Mapk3, Mapk8, Mapk8ip2, Mapk9, Mapkapk2, Mapkapk3, Mapkbp1, Marchf2, Marchf5,
Mark4, Mas1, Masp1, Masp2, Matr3, Mavs, Mbl1, Mbl2, Mcemp1, Mcoln1, Mcph1, Mdk, Mecom, Mecp2, Med1, Mef2c, Mefv, Metrnl, Mettl3, Mfhas1, Mgll, Mid2, Mif, Mir147, Mir155,
Mir21a, Mir301, Mir324, Mir511, Mir7116, Mir7578, Mir883b, Mkrn2, Mlkl, Mmp12, Mmp2, Mmp7, Mmp8, Mmrn2, Mndal, Morc1, Morc3, Mov10, Mpeg1, Mpo, Mptx1, Mptx2, Mr1, Mrc1, Mre11a,
Msr1, Msrb1, Mtor, Muc19, Muc5b, Mul1, Mvk, Myd88, Myo18a, Myo1c, Myo1f, Myo5a, N4bp1, N4bp3, Nagk, Naglu, Naip1, Naip2, Naip5, Naip6, Nampt, Napepld, Nbn, Ncbp1, Ncbp3,
Ncf1, Nck1, Ncr1, Ndfip1, Ndp, Ndufaf4, Ndufs4, Nectin2, Nectin4, Nedd4, Nek7, Nek9, Neurod2, Nfatc1, Nfe2l1, Nfe2l2, Nfix, Nfkb1, Nfkbia, Nfkbib, Nfkbil1, Nfkbiz, Ngp, Ninj1, Nkg7,
Nkiras2, Nlrc3, Nlrc4, Nlrc5, Nlrp10, Nlrp12, Nlrp14, Nlrp1a, Nlrp1b, Nlrp3, Nlrp4a, Nlrp4b, Nlrp4c, Nlrp4e, Nlrp4f, Nlrp5, Nlrp6, Nlrp9a, Nlrp9b, Nlrp9c, Nlrx1, Nmb, Nmbr, Nmi, Nod1,
Nod2, Nono, Nop53, Nos2, Notch1, Notch2, Nox1, Nox3, Nox4, Npas2, Npff, Nploc4, Nppb, Npy, Npy1r, Npy5r, Nqo1, Nr1d1, Nr1d2, Nr1h2, Nr1h3, Nr1h4, Nr1h5, Nr2e1, Nr3c1,
Nr4a3, Nr5a2, Nras, Nrros, Nt5c2, Nt5c3, Nt5e, Nts, Ntsr1, Nub1, Nupr1, Oas1a, Oas1c, Oas1d, Oas1e, Oas1f, Oas1h, Oas2, Oas3, Oasl1, Oasl2, Odam, Ogt, Oprk1, Optn,
Or6a2, Orm1, Orm2, Orm3, Osm, Otop1, Otud4, Otulin, Oxt, P2rx1, P2rx7, Park7, Parp1, Parp14, Parp4, Parp9, Pbk, Pbld1, Pbld2, Pbxip1, Pcbp2, Pcyox1l, Pdcd10, Pdcd4, Pde12,
Pde5a, Pde8b, Pdpk1, Peli1, Peli2, Peli3, Penk, Pepd, Per1, Pf4, Pfpl, Pgc, Pglyrp1, Pglyrp2, Pglyrp3, Pglyrp4, Phb1, Phb2, Pik3ap1, Pik3c3, Pik3cb, Pik3cd, Pik3cg, Pik3r1, Pik3r6,
Pikfyve, Pim1, Pja2, Pla2g10, Pla2g1b, Pla2g2d, Pla2g3, Pla2g5, Pla2g6, Pla2g7, Plaa, Plac8, Plcg2, Pld1, Pld3, Pld4, Plekhm2, Plk5, Plp1, Plscr1, Plscr2, Pmaip1, Pml, Pmp22, Pnliprp2,
Pnma1, Polb, Polr3a, Polr3b, Polr3c, Polr3d, Polr3f, Polr3g, Pomc, Pomgnt1, Pomt2, Ppara, Pparg, Ppbp, Ppl, Ppm1b, Ppp1r11, Ppp1r13l, Ppp1r14b, Ppp1r14bl, Ppp2ca, Ppp2r3c, Ppp3cb, Ppp6c, Ppt1,
Pqbp1, Prcp, Prdx1, Prdx2, Prf1, Prg2, Prkca, Prkcd, Prkce, Prkd1, Prkdc, Prkra, Prmt2, Prmt5, Prnp, Proc, Psen1, Psen2, Psma1, Psma6, Psmb4, Pspc1, Ptafr, Pten, Ptgdr,
Ptger3, Ptger4, Ptges, Ptgis, Ptgs2, Ptgs2os, Ptk2b, Ptn, Ptpn2, Ptpn22, Ptpn6, Ptprc, Ptprs, Ptx3, Pum1, Pum2, Pvr, Pxk, Pycard, Rab11fip2, Rab11fip5, Rab12, Rab13, Rab14, Rab1a,
Rab20, Rab23, Rab27a, Rab2b, Rab34, Rab43, Rab44, Rab7b, Rabgef1, Rad50, Raet1d, Raet1e, Rag1, Rag2, Ralb, Ranbp2, Rarres2, Rasgrp1, Rasgrp4, Rb1, Rb1cc1, Rbck1, Rbm14, Rbm47, Rbms3,
Rbpj, Rbx1, Reg1, Reg2, Reg3a, Reg3b, Reg3g, Rel, Rela, Relb, Rfpl4, Rftn1, Rhbdd3, Rictor, Rigi, Riok3, Ripk1, Ripk2, Ripk3, Rnase1, Rnase10, Rnase11, Rnase12, Rnase13, Rnase2b,
Rnase4, Rnase6, Rnase9, Rnasel, Rnaset2a, Rnaset2b, Rnf115, Rnf125, Rnf135, Rnf144a, Rnf170, Rnf185, Rnf19b, Rnf213, Rnf216, Rnf220, Rnf26, Rnf26rt, Rnf31, Rnf34, Rnf39, Rnf7, Romo1, Rora, Rpl13a,
Rpl30, Rpl39, Rps19, Rps6ka3, Rps6kb1, Rsad2, Rtn4, Rtp4, S100a14, S100a7a, S100a8, S100a9, S1pr3, Samhd1, Sarm1, Sbno1, Sbno2, Sbp, Sbpl, Scd1, Scgb1a1, Scimp, Scn11a, Scn9a, Scnn1b,
Scyl1, Scyl3, Sdhaf4, Sec14l1, Sec61a1, Seh1l, Selenok, Selenos, Selp, Sema7a, Senp7, Serinc3, Serinc5, Serpinb1a, Serpinb9, Serpinb9b, Serpinb9c, Serpinb9d, Serpinb9e, Serpinb9f, Serpinb9g, Serpinb9h, Serpine1, Serping1, Setd2,
Setd4, Setd6, Sfn, Sfpq, Sftpd, Sh2d1a, Sh2d1b1, Sh2d1b2, Shank3, Sharpin, Shc1, Shfl, Shmt2, Shpk, Sigirr, Siglece, Siglecg, Siglech, Sin3a, Sirpa, Sirt2, Sirt6, Skp2, Slamf1, Slamf6,
Slamf8, Slamf9, Slc11a1, Slc15a2, Slc15a3, Slc15a4, Slc18a2, Slc19a1, Slc1a1, Slc22a21, Slc22a5, Slc26a6, Slc30a1, Slc30a8, Slc39a8, Slc46a2, Slc7a2, Slc9a6, Slc9a9, Slfn8, Slfn9, Slitrk4, Slk, Slpi, Smad1,
Smad3, Smad6, Smarca5, Smim30, Smo, Smpd1, Smpdl3a, Smpdl3b, Smurf1, Smurf2, Snap23, Snca, Snx3, Snx4, Socs3, Socs5, Sod1, Sod3, Sp100, Sp140, Spag11a, Spag11b, Spata2, Sphk1, Spi1,
Spink7, Spire1, Spn, Spon2, Sprr2a1, Sprr2a3, Spsb3, Sqstm1, Src, Srebf1, Ssc5d, Stab1, Stab2, Stap1, Star, Stard7, Stat1, Stat2, Stat3, Stat4, Stat5a, Stat5b, Stat6, Steep1, Sting1,
Stk39, Stmp1, Stx11, Stx4a, Stx8, Stxbp1, Stxbp2, Stxbp3, Stxbp4, Sucnr1, Susd4, Syk, Syncrip, Syt11, Taar4, Tab1, Tab2, Tab3, Tac1, Tac4, Tafa3, Tagap, Tap1, Tap2, Tapbp,
Tarbp2, Tarm1, Tasl, Tax1bp1, Tbc1d23, Tbk1, Tbx21, Tbxa2r, Tcirg1, Tfeb, Tff2, Tfrc, Tgfb1, Tgtp1, Tgtp2, Thbs1, Ticam1, Ticam2, Tifa, Tifab, Tigit, Timp1, Tirap, Tkfc, Tlr1,
Tlr11, Tlr12, Tlr13, Tlr2, Tlr3, Tlr4, Tlr5, Tlr6, Tlr7, Tlr8, Tlr9, Tmed2, Tmeff1, Tmem120a, Tmem126a, Tmem258, Tmf1, Tmsb4x, Tnc, Tnf, Tnfaip3, Tnfaip6, Tnfaip8, Tnfaip8l2, Tnfrsf11a,
Tnfrsf14, Tnfrsf1a, Tnfrsf1b, Tnfrsf4, Tnfsf11, Tnfsf18, Tnfsf4, Tnfsf8, Tnip1, Tnip2, Tnip3, Tomm70a, Tpsb2, Tradd, Traf1, Traf2, Traf3, Traf3ip1, Traf3ip2, Traf3ip3, Traf6, Trafd1, Trav18, Trem1, Trem2,
Trem3, Treml4, Trex1, Trf, Tril, Trim10, Trim11, Trim12a, Trim12c, Trim13, Trim14, Trim15, Trim17, Trim21, Trim25, Trim26, Trim27, Trim28, Trim3, Trim30a, Trim30b, Trim30c, Trim30d, Trim31, Trim32,
Trim34a, Trim34b, Trim35, Trim38, Trim39, Trim40, Trim41, Trim43a, Trim43b, Trim43c, Trim44, Trim45, Trim5, Trim50, Trim52, Trim54, Trim55, Trim56, Trim58, Trim59, Trim6, Trim60, Trim62, Trim63, Trim65,
Trim68, Trim69, Trim7, Trim72, Trim75, Trim8, Trim80, Triml1, Triml2, Trp53, Trp73, Trpv1, Trpv4, Tslp, Tspan18, Tspan2, Tspan32, Tspan6, Ttbk1, Ttc1, Ttc4, Ttll12, Tusc2, Txk, Tyk2,
Tyro3, Tyrobp, U90926, Uaca, Uap1, Uba7, Ubac2, Ubd, Ube2f, Ube2k, Ube2l6, Ube2n, Ube2w, Ubl7, Ubqln1, Ubr4, Ucn, Ufd1, Ufl1, Ugt1a1, Ulbp1, Ulk4, Umod, Unc13b, Unc13d,
Unc93b1, Usp10, Usp14, Usp15, Usp17le, Usp18, Usp20, Usp27x, Usp29, Usp38, Usp44, Usp46, Usp50, Usp7, Vamp3, Vamp4, Vamp8, Vapb, Vav1, Vcam1, Vdac1, Vdac3, Vim, Vip, Vnn1,
Vps13a, Vps26b, Vps35, Vps54, Vsig4, Vwf, Wap, Was, Washc4, Wdfy1, Wdr83, Wfdc1, Wfdc11, Wfdc12, Wfdc13, Wfdc15a, Wfdc15b, Wfdc16, Wfdc18, Wfdc2, Wfdc21, Wfdc3, Wfdc9, Wipi2, Wnk4,
Wnt5a, Xbp1, Xcl1, Xiap, Xpnpep1, Xrcc5, Xrcc6, Ythdf2, Ythdf3, Ywhae, Ywhaz, Zbp1, Zc3h12a, Zc3hav1, Zcchc3, Zdhhc1, Zdhhc11, Zdhhc12, Zdhhc18, Zdhhc3, Zdhhc4, Zdhhc5, Zdhhc9, Zeb2, Zfp35,
Zfp36, Zfp697, Zfp809, Zg16, Zmpste24, Zmynd11, Znfx1, Znrf1, Znrf4, Zp3, Zswim8, Zyx
